Relations of Homo sapiens ZNF490 in curated interaction databases, through Pathway Commons

ZNF490 interacts with CCDC136 (IntAct/BioGRID) [PMID 25416956, 31515488, 32296183]; CCDC185 (BioGRID) [PMID 33961781]; CCNDBP1 (IntAct/BioGRID) [PMID 21516116, 25416956]; CEP70 (IntAct/BioGRID) [PMID 25416956, 31515488, 32296183]; CXCR6 (BioGRID) [PMID 28514442]; DTNBP1 (IntAct/BioGRID) [PMID 17043677]; EEF1A2 (IntAct/BioGRID) [PMID 28514442, 33961781]; FARS2 (BioGRID) [PMID 33961781]; FSD2 (IntAct/BioGRID) [PMID 32296183]; GLRX3 (IntAct/BioGRID) [PMID 32296183]; GOLGA6L9 (IntAct/BioGRID) [PMID 32296183]; HAP1 (IntAct/BioGRID) [PMID 32296183]; HOXB13 (IntAct/BioGRID) [PMID 20211142]; KRT40 (IntAct/BioGRID) [PMID 25416956]; KRTAP10-3 (BioGRID) [PMID 25416956]; KRTAP10-6 (IntAct/BioGRID) [PMID 32296183]; KRTAP10-7 (IntAct/BioGRID) [PMID 25416956, 32296183]; KRTAP10-8 (IntAct/BioGRID) [PMID 32296183]; KRTAP12-3 (IntAct/BioGRID) [PMID 32296183]; LMNA (BioGRID) [PMID 24623722]; LTBP2 (BioGRID) [PMID 33961781]; LZTR1 (IntAct/BioGRID) [PMID 20211142]; LZTS2 (IntAct/BioGRID) [PMID 25416956]; MDFI (IntAct/BioGRID) [PMID 21516116, 25416956, 32296183]; MEOX2 (BioGRID) [PMID 32296183].
ZNF490 interacts with MTUS2 (IntAct/BioGRID) [PMID 21516116, 25416956, 31515488, 32296183]; NDEL1 (IntAct/BioGRID) [PMID 25416956, 32296183]; NEMF (IntAct/BioGRID) [PMID 28514442]; NOTCH2 (BioGRID) [PMID 33961781]; PRDM15 (IntAct/BioGRID) [PMID 28514442, 33961781]; RBMX (IntAct/BioGRID) [PMID 20211142]; RNPS1 (IntAct/BioGRID) [PMID 20211142]; RPL26L1 (IntAct/BioGRID) [PMID 28514442]; RPL36AL (IntAct/BioGRID) [PMID 28514442, 33961781]; STX1A (IntAct/BioGRID) [PMID 32296183]; TBX21 (IntAct/BioGRID) [PMID 20211142]; TEX19 (IntAct/BioGRID) [PMID 32296183]; TOMM34 (IntAct/BioGRID) [PMID 28514442]; TRAF1 (IntAct/BioGRID) [PMID 32296183]; TRIM28 (BioGRID) [PMID 33961781]; TRIM39 (IntAct/BioGRID) [PMID 28514442, 33961781]; TRIM41 (IntAct/BioGRID) [PMID 25416956, 31515488, 32296183]; TSGA10 (IntAct/BioGRID) [PMID 25416956]; VIRMA (BioGRID) [PMID 29507755]; VWC2 (IntAct/BioGRID) [PMID 32296183]; ZBTB32 (IntAct/BioGRID) [PMID 20211142]; ZC4H2 (IntAct/BioGRID) [PMID 25416956, 31515488, 32296183]; ZNF770 (BioGRID) [PMID 33961781]; ZRANB1 (IntAct/BioGRID) [PMID 32296183].